# Monoclonal gammopathy of undetermined significance

Organism: Homo sapiens
Source: Enrichr library Rare Diseases AutoRIF ARCHS4 Predictions
Set type: genes associated with a disease
Resource: https://amp.pharm.mssm.edu/geneshot/

Genes (200):
ABCD1, ACOD1, ADORA2A, ADPRH, AMPD3, ANAPC2, ANXA11, ARAP1, ARHGAP31, ARHGEF11, ARHGEF2, ARID5A, ATF5, BCL3, C1QA, C1QC, C3AR1, CAPG, CAPZB, CCL3L3, CCR1, CCR5, CCRL2, CD163, CD274,
CD4, CD40, CD68, CEBPB, CH507-9B2.1, CHMP4B, CREG1, CSF1R, CSK, CTSB, CTSD, CTSH, CTSZ, CYBA, CYTH1, DHX58, DOT1L, DPP7, DRAM1, DUSP2, DUSP5, EHBP1L1, EHD1, ELF4, ELL,
EMILIN2, EPOP, FBRS, FCGRT, FLVCR2, FOLR2, FOSL2, FTL, FURIN, GAA, GADD45B, GAK, GBP2, GM2A, GNAI2, GPR132, GPR84, GRAMD1A, GRINA, GRN, HCK, HCLS1, HELZ2, HLA-A, HLA-DRB1,
ICAM1, IER3, IFI30, IFIH1, IFNGR2, IL10RA, IL15RA, IL1RN, IL27, IL4R, IRAK2, IRF5, IRF7, ISY1-RAB43, KCNN4, KLF13, LACTB, LAMP1, LAP3, LAPTM5, LGALS9, LILRB1, LILRB2, LILRB4, LITAF,
MAN2B1, MAP2K3, MAPKAPK2, MBD2, METRNL, MGAT1, MMP19, MMP9, MOB3C, MSC, MYO1G, MYO9B, NFKB1, NFKB2, NFKBIE, NINJ1, NIPAL4, NOD2, NUCB1, OAS2, OASL, OGFR, OSCAR, PARP10, PARP12,
PFKFB3, PIK3AP1, PIK3R5, PILRA, PIM3, PLAUR, PLEKHM2, PLEKHO1, PLEKHO2, PML, PPP1R18, PRKCD, PSAP, PTPN1, RAB35, RAB5C, RAB7B, RAPGEF1, RASSF5, RELB, RFTN1, RHOG, RIPK1, RNF19B, SBNO2,
SEPTIN9, SH3BP1, SIGLEC1, SIGLEC9, SIRPA, SLAMF1, SLAMF7, SLC15A3, SLC2A6, SLC43A2, SLC43A3, SOCS1, SOCS3, SPHK1, SPSB1, SQOR, SRC, STAB1, STAT5A, STAT6, STK40, STX11, TAP1, TCIRG1, TGFB1,
TICAM1, TMBIM1, TMEM127, TNF, TNFAIP2, TNFAIP8, TNFRSF14, TNFRSF1B, TNFSF9, TNIP1, TOM1, TPP1, TRAF1, TRIM25, TRIP10, TSPAN33, TYMP, UNC93B1, USF2, VASP, VSIG4, WDR81, ZC3H12A, ZDHHC5, ZNFX1
